Compound: TL13-12
Species: Homo sapiens
Database: Probes & Drugs

Targets (6):
- ALK (ALK receptor tyrosine kinase): cellular pActivity 7.3
- PTK2 (protein tyrosine kinase 2): cellular pActivity 7.58
- FER (FER tyrosine kinase): cellular pActivity 8.05
- AURKA (aurora kinase A): cellular pActivity 7.87
- RPS6KA1 (ribosomal protein S6 kinase A1): cellular pActivity 6.94
- CRBN (cereblon): cellular pActivity 5.92
